Organism: Homo sapiens
Source: miEAA, NPInter mature

microRNAs (9):
- hsa-miR-301b-3p
- hsa-miR-454-3p
- hsa-miR-493-5p
- hsa-miR-301a-3p
- hsa-miR-19b-1-5p
- hsa-miR-4295
- hsa-miR-3666
- hsa-miR-130a-3p
- hsa-miR-130b-3p

microRNA set: NDC80
